Organism: Danio rerio
Source: ZFIN single-gene phenotypes, by affected structure or process
Aspect: biological process

Genes whose perturbation gives this phenotype (1):
- tmem132e (transmembrane protein 132E): (disrupted) TU + MO1-tmem132e ZDB-PUB-141022-7

Further genes annotated to more specific terms (82):
als2b, ap1b1, ap1s1, arnt2, atp2a2a, atp2b1a, atp6v1e1b, cacna1ab, cdh23, chm, cib2, cldn7b, cnnm2a, cnnm2b, cox5aa, cox5ab, ctbp2l, dcdc2b, dmxl2, exosc8, fkrp, ful, fus, get1, gle1,
gne, grhl1, grhl2b, hyb, lman2la, lrp5, mecp2, mfn2, mmp25b, msrb3, neurog1, nhm, niv, otogl, pi4kb, pigk, pigu, pink1, prps1a, prps1b, ripor2, scn1bb, scn8aa, sec24d, sec61a1a,
shox2, slc17a7a, slc26a2, socs4, sod1, surf1, tardbpb, tcap, tmc2a, tmc2b, tmie, tou, trrap, unm_m127, unm_m154, unm_m167, unm_m246, unm_m355, unm_m386, unm_m418, unm_m434, unm_m455, unm_m493, unm_m519, unm_m522,
unm_m564, unm_m596, unm_m624, unm_m665, unm_m723, unm_m749, unm_m92

Phenotype: sensory perception of mechanical stimulus
The series of events required for an organism to receive a sensory mechanical stimulus, convert it to a molecular signal, and recognize and characterize the signal. This is a neurological process.
Identifier: GO:0050954
Synonyms: mechanosensory perception; perception of mechanical stimulus
Parent terms: is a sensory perception
Child terms with annotated genes: sensory perception of sound (26); detection of mechanical stimulus involved in sensory perception (12); sensory perception of touch (58)
